PSPH deficiency
Homo sapiens, Alliance of Genome Resources disease annotations

A serine deficiency that has material basis in deficiency of phosphoserine phosphatase impeding the synthesis of L-serine.

Identifier: DOID:0050724
Synonyms: DEFICIENCY OF PHOSPHOSERINE PHOSPHATASE; phosphoserine phosphatase deficiency; PSPHD; PSPH-RELATED CONDITION
Parent terms: is a serine deficiency; is a Growth Disorders; is a Psychomotor Disorders
Evidence codes: IAGP association of genotype and phenotype

Associated genes (1):
- PSPH (phosphoserine phosphatase): implicated, IAGP
